oxidoreductase activity, oxidizing metal ions, oxygen as acceptor (GO:0016724)
Danio rerio, FishEnrichr library GO Molecular Function 2018

Set type: genes annotated to a Gene Ontology molecular function

Genes (10):
fth1a, fth1b, fthl27, fthl28, fthl30, fthl31, fxn, LOC558816, zgc:172145, zgc:56095
